Organism: Homo sapiens
Source: ChEA3 tissue library, adipose
Content: genes co-expressed with the factor in samples of this tissue

Co-expressed genes (300):
C8orf44, HSPBAP1, C2orf92, ZNF85, ZCCHC4, NAPB, NSUN6, POC1B, OTUD3, ALG10B, L3MBTL4, ZNF518A, INPP5B, ZNF829, GLIPR1L2, IL12RB1, WDR59, RP11-124D2.7, ANKAR, PTPRT, UBE2Q2P1, CHRNB2, DNTTIP2, ZNF518B, NUTM2D,
ANKMY1, HLA-L, ZNF571, ZNG1B, KCNIP4, RP11-804M7.1, SERPINE3, ALDH8A1, VENTXP4, PRPF38A, CSTL1, TOGARAM2, LUZP2, RALGAPA1, BHLHE22, AL353662.1, GAPDHP33, ASGR1, SERINC4, RPL7AP64, CEP57L1, GAPDHP2, KB-67B5.12, PARP4P2, RPL3P8,
BCL2L11, RP11-832N8.1, ZNF398, SIGLEC7, UTS2, FRMPD1, FOXJ2, EIF3LP2, METTL2B, PDZK1, HOXA1, CDS2, DCAF10, TNKS2, FGF9, RP11-196I18.3, EPC2, PCF11, PPBP, TRIM52, RP11-110J1.2, FTLP3, SP100, FAM86EP, GPATCH2L,
ZNF121, SPP2, ZNF529, PIGB, SETMAR, C10orf95, FRS2, RBM12B, CHL1, AC010886.2, EXOC6, MITF, CSNK2A3, ZSCAN12P1, POU5F2, YOD1, TESK2, USP6NL, ZSCAN21, ZKSCAN4, RIPK1, RP1-283E3.4, ASCC1, ZNF451, ADRA2B,
ZNF549, CEP295, KLC3, TRIM66, ZNF655, TRIM13, C17orf107, RBM28, RAB3D, EPB41L5, DNAH1, SNRNP35, ZNF136, KCTD7, PRR14L, GUCY1A2, RBM5, CRYBB2P1, BTBD10, MTND5P11, PPARGC1B, GRAP2, ZNF431, ZNG1A, RNF8,
SUDS3, RPL6P27, CIITA, SUV39H2, ZNF280D, RNF152, TOPORS, CFLAR, TCTN1, SEMA4D, CTU2, TSSC2, WHAMMP3, CASP2, GON4L, RBBP6, CYB5R4, SUPT20H, RRN3P1, NUP50, CC2D2A, IKZF3, SCAND2P, DGKE, TUBB1,
RSPH3, PTPN6, PRKAA1, INO80, ZNF525, NKTR, CAPS2, C12orf76, ZNF708, ZNF33A, CCDC57, ZNF226, PEX1, SMAD4, ZNF736, ADAT1, INO80D, ZC2HC1A, CFAP44, RP11-1023L17.1, ANP32A, GBA1LP, PLD1, MDM4, NLK,
ATOSA, RESF1, SESN1, RAB3GAP2, OSBPL8, DDX18, NSD3, ALPK1, LYST, SRRM4, RPAIN, C3orf70, GIT2, ZNF675, ZNF160, KANSL1L, ZNF644, GREB1, ZNF780B, SEPTIN7P2, FGF11, EXOC6B, ZNF765, PPFIA1, AHR,
FGD4, KLHL27, EML4, DIP2A, ZNF75D, SRSF4, SPEF2, SCAI, ZNF141, TIAM1, TPR, TAF1, DCTN5, ZNF587, TPTEP1, ZNF347, ZC3H6, PIGL, GPATCH3, RP11-33B1.1, THUMPD1, SLF2, ZSCAN30, ASH1L, NCBP3,
MCPH1, EDRF1, PRICKLE2, ZFP14, CTD-2245F17.3, POLR1HASP, CLBA1, KLHL24, NCOA2, ZNF841, TCF4, PHC3, FPGT-TNNI3K, STK4, KLF8, ELP3, ZMYM6, FAM184A, IFT22, ZNF611, ZNF558, AHCYL2, PPP1R21, TTC28, STARD9,
LUC7L2, ZNF264, RFC1, SENP7, P2RY13, CEP68, PIK3C2A, WHAMM, RHOF, RIC1, ZNF292, N4BP2L2, GPCPD1, ZNF875, GBP5, HERPUD2, POMK, SECISBP2, OGA, ASXL2, ZNF701, ATF7, EPC1, BMS1P1, TTC21B,
LMBR1L, XRN1, EPS15, CCDC144A, CENPI, KHDC4, GOLGA8R, DDX17, CNOT6L, DENND6A, RPL19P14, CFAP70, EFHC1, CCSER2, RBM25, ZNF626, THSD7A, DICER1, SPN, TRMT10B, GPALPP1, ITSN2, TYW5, ZNF493, CHMP1B2P

Transcription factor: ZNF548 (zinc finger protein 548)
